MSANTD1 (Myb/SANT DNA binding domain containing 1)
Homo sapiens, ChEA3 tissue library, adipose

Content: genes co-expressed with the factor in samples of this tissue

Co-expressed genes (300):
CFAP74, GPR82, ZNF556, ACBD7, MOBP, DAND5, FAM227A, MCF2L2, RHBG, HMGB1P39, MAST1, NOS1, CA5A, RP11-231P20.2, MAS1, KCNA7, SLC35E3, SLC27A5, CRX, MTND2P12, SFTPB, SH2D3A, FBXL18, RP5-1000K24.2, AL023806.1,
LRRK1, TERB1, PRR19, PTGES3L, PDE6A, CTB-134H23.3, RASEF, NADSYN1, AC110926.4, ZNF774, ATP9B, AP005901.1, RP11-624J6.2, UPB1, GSG1, HAP1, C4orf36, GOLGA6L7, NIBAN3, UNC80, CATSPERG, HHLA1, FUT2, ABHD12B, C2CD3,
SCGB3A2, NCMAP, ST8SIA5, FRK, SULT1B1, SLC26A8, REXO1L1P, PLEKHD1, TCF23, IZUMO2, ATXN3, CYSLTR1, ADGRD2, GABRB2, CFAP54, RNFT2, C13orf42, OPHN1, STRC, MYT1L, GABRP, BCL2L15, PCDHA9, AL356289.1, FUT3,
ANKRD62, PGM5P2, CHST9, ITIH6, HELB, POU2AF1, SPIRE2, MAP3K15, ADGRF1, RP11-566K19.12, LYPD5, FTO, TMEM45A, HHLA2, KPNA5, SPIB, CALB1, ASTN2, SLC5A5, IYD, ORC4, OLA1P3, FSIP2, SPATA31A7, SLC28A2,
RP4-701O16.5, SLC19A4P, PCDH11Y, OR7D2, ZNF716, AGBL4, MIPOL1, SLC13A5, BCL2L14, C12orf76, TNFRSF9, RP11-153M7.3, BCAS4, HRG, P2RX5-TAX1BP3, RSPH10B2, SULT2A1, NEDD4, HAMP, PDE4C, RPL39L, UTS2B, ZKSCAN3, ADAMTSL3, TMEM182,
TMEM212, E2F3P2, ZNF620, CFAP92, MORC4, FAM228B, NPAP1, CYP4F8, MROH7, C2orf81, ZNF843, B3GALT5, STK33, PEX26, TBC1D8B, RPAP2, LRTOMT, RP11-240B13.2, RIMS2, CNKSR3, VSIG1, SCN2B, IGHVII-30-43, KCNK10, ANKRD36BP2,
LRRC57, RP11-153I24.5, CCDC27, NR1I3, IDO2, MTCO1P1, ZC3H11D, ZNF713, ZNF793, HERC2P8, BLOC1S6, KCNJ6, AC111200.2, SFT2D2, CYB5R5, MAB21L3, CCDC150, PATE4, LINC02898, HERC2P5, KIAA1328, AL354828.2, TSPAN10, KCTD19, WFDC1,
CCDC125, CFAP97D1, KIF6, MUC17, ZNF365, LIN28A, KIR3DL3, MTND5P19, GNG4, PARP15, DCDC1, CALN1, ALOX12P2, KLF2P4, ANKLE1, ADAM29, RP11-10O17.1, SLC6A20, RP1L1, CEACAM22P, CACNG8, FAM221B, CASP14, ADAM3A, ELMOD1,
OR7E94P, RNF223, AP1S3, MUCL3, ZNF665, COL9A1, ASB18, L2HGDH, PCDH11X, PPP5D1P, OPRD1, CYP3A5, OR2AT2P, HTR1E, MOG, GNRHR2, HYDIN, NOS2P3, PACRGL, AC009299.4, TMEM116, EYA3, GABRQ, WDPCP, ATP10B,
ZFP42, PLA2G2D, SPACA6, CYP8B1, POU6F2, HTR1D, FAR2P1, ZNF519, SPC25, ZNF554, MDS2, SLC9A4, SLC22A11, DMP1, CTD-2521M24.4, AC016712.1, USP17L23, SLC44A3-AS1, FIRRM, RP11-169L17.3, HYKK, TDRD12, RP11-382D8.5, SSX4, SSX4B,
DMBX1, RP11-58E21.1, IL40, SVOP, CFAP251, LDHBP1, CYP2B6, HTN3, CHRNB4, C4BPB, AP006285.1, AP006285.2, SPINK9, PCSK5, CTC-539A10.7, RP11-526A4.1, NPAP1P2, FLACC1, SRRM1P3, PLEKHS1, C5AR2, GYG2P1, ACKR2, XKR9, SLC2A11,
WNT9B, ATP1B4, RP11-390M11.1, STMND1, MTCO1P25, RP11-455G16.1, LPAL2, RP11-44D5.1, PROM2, RP11-1217F2.9, VAX1, CLNK, TRIM73, CA6, KYNU, MROH3P, IRGQ, FUT9, SLCO1A2, DPYSL5, STAC2, PRR27, LPO, CYP4A22, RP11-570L14.1
